Elevated expression in Late spermatids (cell type) (part 3 of 5)
Homo sapiens, Human Protein Atlas

Genes, continued:
- PCARE: (cell type enhanced, 5.3 nCPM)
- MAST1: (cell type enhanced, 62.8 nCPM)
- DDX27: (cell type enhanced, 187.2 nCPM)
- ANKRD61: (group enriched, 34.2 nCPM)
- IRX6: (cell type enhanced, 12.2 nCPM)
- TMF1: (cell type enhanced, 891.4 nCPM)
- CSNK2A2IP: (cell type enhanced, 414.9 nCPM)
- THUMPD3: (cell type enhanced, 177.3 nCPM)
- ZNF716: (group enriched, 6.3 nCPM)
- CCDC157: (cell type enhanced, 236.6 nCPM)
- CAPSL: (cell type enhanced, 207.7 nCPM)
- UTP18: (cell type enhanced, 268.5 nCPM)
- AP3M2: (cell type enhanced, 110.1 nCPM)
- CCDC80: (cell type enhanced, 544.8 nCPM)
- WDR62: (cell type enhanced, 64.9 nCPM)
- MYO15A: (cell type enhanced, 95.5 nCPM)
- ZNF396: (cell type enhanced, 15.2 nCPM)
- RTP1: (cell type enhanced, 2.7 nCPM)
- ATP6V1E2: (group enriched, 344.3 nCPM)
- CPEB1: (cell type enhanced, 22.4 nCPM)
- STARD10: (group enriched, 703.9 nCPM)
- STPG1: (group enriched, 1128.3 nCPM)
- TOMM5: (cell type enhanced, 122.7 nCPM)
- SRD5A2: (cell type enhanced, 84.7 nCPM)
- PPP1R2B (PPP1R2 family member B): (group enriched, 456.6 nCPM)
- SNX13: (cell type enhanced, 407.4 nCPM)
- WNT3: (cell type enhanced, 59.1 nCPM)
- ODF4: (cell type enhanced, 46.0 nCPM)
- AMN1: (cell type enhanced, 188.5 nCPM)
- PGP: (cell type enriched, 2429.1 nCPM)
- OR2F1: (group enriched, 2.1 nCPM)
- SHBG: (group enriched, 201.6 nCPM)
- TEX52: (group enriched, 269.4 nCPM)
- NPIPB8: (group enriched, 10.2 nCPM)
- LRRC51: (cell type enriched, 3297.4 nCPM)
- POPDC1: (cell type enhanced, 93.9 nCPM)
- TRAPPC6A: (cell type enhanced, 163.7 nCPM)
- AURKAIP1: (cell type enhanced, 5716.2 nCPM)
- CEP57: (cell type enhanced, 552.8 nCPM)
- TMEM147: (cell type enhanced, 560.5 nCPM)
- MAP3K11 (mitogen-activated protein kinase kinase kinase 11): (cell type enhanced, 110.3 nCPM)
- MAP7D3: (cell type enhanced, 280.5 nCPM)
- NOXRED1: (group enriched, 182.0 nCPM)
- ZBTB34: (cell type enhanced, 41.0 nCPM)
- CATSPERT: (cell type enhanced, 289.6 nCPM)
- NLRP7: (cell type enhanced, 7.9 nCPM)
- CDV3: (cell type enhanced, 959.4 nCPM)
- UBL4B: (cell type enriched, 11618.1 nCPM)
- ZKSCAN7 (zinc finger with KRAB and SCAN domains 7): (cell type enhanced, 22.4 nCPM)
- CFAP74: (cell type enhanced, 35.0 nCPM)
- FAM131B (family with sequence similarity 131 member B): (cell type enhanced, 6.9 nCPM)
- TPP2: (cell type enhanced, 1459.4 nCPM)
- MOSPD1: (cell type enhanced, 162.3 nCPM)
- AARD: (cell type enhanced, 24.5 nCPM)
- CCDC187: (cell type enriched, 913.2 nCPM)
- CFAP144: (cell type enhanced, 298.6 nCPM)
- LOC122319696: (group enriched, 8.3 nCPM)
- GAB4 (GRB2 associated binding protein family member 4): (cell type enhanced, 42.8 nCPM)
- STPG3: (cell type enriched, 2287.3 nCPM)
- FTSJ1: (cell type enhanced, 120.2 nCPM)
- KLK11: (cell type enhanced, 531.4 nCPM)
- WFDC3: (cell type enhanced, 350.6 nCPM)
- CFAP119: (cell type enhanced, 465.7 nCPM)
- GTF2F1: (cell type enhanced, 672.9 nCPM)
- ZDHHC23: (cell type enhanced, 60.6 nCPM)
- OTOP2 (otopetrin 2): (group enriched, 35.9 nCPM)
- GSTK1: (cell type enhanced, 1578.4 nCPM)
- ZNF705B: (group enriched, 3.8 nCPM)
- BIRC5: (cell type enhanced, 95.3 nCPM)
- NDUFB10: (cell type enhanced, 1469.2 nCPM)
- PCLAF: (cell type enriched, 164.5 nCPM)
- SSTR3: (cell type enhanced, 1.7 nCPM)
- NT5C3B (5'-nucleotidase, cytosolic IIIB): (cell type enhanced, 163.2 nCPM)
- SPATA17: (group enriched, 745.8 nCPM)
- OR1R1: (group enriched, 3.2 nCPM)
- PCCB: (cell type enhanced, 206.5 nCPM)
- C22orf31: (cell type enhanced, 59.7 nCPM)
- TPD52L3 (TPD52 like 3): (group enriched, 1988.1 nCPM)
- DYNLL1: (cell type enhanced, 6544.0 nCPM)
- SPDYE18: (cell type enhanced, 62.1 nCPM)
- RANBP3: (cell type enhanced, 109.5 nCPM)
- RANGRF: (cell type enriched, 2171.7 nCPM)
- TOLLIP: (cell type enhanced, 828.1 nCPM)
- TRAPPC5: (cell type enhanced, 52.7 nCPM)
- TGM4: (group enriched, 11.8 nCPM)
- PAX4 (paired box 4): (group enriched, 19.7 nCPM)
- LAPTM4A: (cell type enhanced, 1853.3 nCPM)
- HABP4: (cell type enriched, 1345.3 nCPM)
- ENSG00000251012: (group enriched, 26.9 nCPM)
- TESK1: (cell type enhanced, 46.5 nCPM)
- DTD2: (cell type enhanced, 7.7 nCPM)
- PXYLP1: (cell type enhanced, 165.0 nCPM)
- LY6G6C: (group enriched, 8.0 nCPM)
- IFT57 (intraflagellar transport 57): (cell type enhanced, 3984.0 nCPM)
- ZNF628: (cell type enriched, 212.7 nCPM)
- MAPK3: (cell type enhanced, 229.8 nCPM)
- HYKK: (cell type enhanced, 51.7 nCPM)
- USP50: (cell type enhanced, 126.2 nCPM)
- RNF114: (group enriched, 1103.6 nCPM)
- C3orf38: (group enriched, 500.0 nCPM)
- USP6: (cell type enhanced, 28.6 nCPM)
- ADCY4 (adenylate cyclase 4): (cell type enhanced, 8.0 nCPM)
- PRR5L: (cell type enhanced, 76.9 nCPM)
- SPMIP3: (group enriched, 1199.8 nCPM)
- MAP1S: (cell type enriched, 498.6 nCPM)
- SLC25A44: (cell type enhanced, 147.3 nCPM)
- LRR1: (cell type enhanced, 52.9 nCPM)
- POLN: (cell type enhanced, 19.6 nCPM)
- ARPC5L: (cell type enhanced, 1392.0 nCPM)
- EFCAB5: (group enriched, 167.6 nCPM)
- POMGNT2: (cell type enhanced, 42.1 nCPM)
- DYRK4: (group enriched, 446.7 nCPM)
- RMND5B: (cell type enhanced, 753.9 nCPM)
- AZIN2: (cell type enriched, 1545.9 nCPM)
- CFAP107: (cell type enhanced, 114.8 nCPM)
- TAS2R1: (group enriched, 56.9 nCPM)
- C1orf141: (cell type enhanced, 134.7 nCPM)
- CDRT15 (CMT1A duplicated region transcript 15): (group enriched, 77.0 nCPM)
- ZNF385C: (cell type enhanced, 17.6 nCPM)
- DDX4: (cell type enhanced, 240.8 nCPM)
- CREG2: (cell type enhanced, 9.6 nCPM)
- CHDH: (cell type enhanced, 76.2 nCPM)
- EIF3F: (cell type enhanced, 1226.4 nCPM)
- QRFPR: (cell type enhanced, 7.2 nCPM)
- ARHGAP40: (cell type enhanced, 10.7 nCPM)
- NTMT1: (cell type enhanced, 1076.6 nCPM)
- IFT122: (cell type enhanced, 231.4 nCPM)
- DPYSL5: (cell type enhanced, 254.0 nCPM)
- NSMCE1: (cell type enhanced, 585.7 nCPM)
- USP44: (group enriched, 131.3 nCPM)
- RAD21: (cell type enhanced, 737.1 nCPM)
- DNAJB9: (cell type enhanced, 289.7 nCPM)
- SENP8: (cell type enhanced, 450.3 nCPM)
- FATE1: (group enriched, 96.6 nCPM)
- GNAS: (cell type enhanced, 2985.7 nCPM)
- RCC2: (cell type enhanced, 22.0 nCPM)
- SAYSD1 (SAYSVFN motif domain containing 1): (cell type enhanced, 80.0 nCPM)
- SPACA7: (group enriched, 934.7 nCPM)
- SUV39H2 (SUV39H2 histone lysine methyltransferase): (group enriched, 132.0 nCPM)
- KLHL11: (cell type enhanced, 58.6 nCPM)
- FOXN1: (cell type enhanced, 22.7 nCPM)
- PKDREJ: (cell type enhanced, 1.5 nCPM)
- OR56A4: (group enriched, 9.4 nCPM)
- PMM2: (cell type enhanced, 458.8 nCPM)
- RDM1 (RAD52 motif containing 1): (cell type enhanced, 113.6 nCPM)
- ZNF124: (group enriched, 1605.5 nCPM)
- TRAPPC12: (cell type enhanced, 351.2 nCPM)
- COL22A1: (cell type enhanced, 52.3 nCPM)
- MKRN2: (group enriched, 1168.5 nCPM)
- SLC25A46: (cell type enhanced, 760.7 nCPM)
- ENDOG: (cell type enhanced, 232.1 nCPM)
- SMN1: (cell type enhanced, 17.0 nCPM)
- FBXO24: (group enriched, 907.1 nCPM)
- CLPB: (cell type enriched, 9190.0 nCPM)
- CACNA2D4 (calcium voltage-gated channel auxiliary subunit alpha2delta 4): (group enriched, 124.1 nCPM)
- PSMD12: (cell type enhanced, 304.4 nCPM)
- BAP1: (cell type enhanced, 61.4 nCPM)
- PRSS51: (cell type enhanced, 6.1 nCPM)
- SLC22A16: (cell type enhanced, 45.8 nCPM)
- C2orf42: (cell type enhanced, 141.8 nCPM)
- GATA1: (cell type enhanced, 44.8 nCPM)
- SERGEF: (cell type enhanced, 397.1 nCPM)
- CHCHD5 (coiled-coil-helix-coiled-coil-helix domain containing 5): (cell type enhanced, 379.2 nCPM)
- NOL12 (nucleolar protein 12): (cell type enhanced, 14.9 nCPM)
- TTLL2 (tubulin tyrosine ligase like 2): (group enriched, 334.5 nCPM)
- AHRR: (group enriched, 93.5 nCPM)
- KRT73: (cell type enhanced, 1.2 nCPM)
- C20orf202 (chromosome 20 open reading frame 202): (cell type enhanced, 3.3 nCPM)
- CD200R1L: (cell type enhanced, 86.1 nCPM)
- TTC23L: (cell type enhanced, 293.5 nCPM)
- CDH5: (cell type enhanced, 143.2 nCPM)
- VASH1: (cell type enhanced, 131.4 nCPM)
- B9D2: (cell type enhanced, 56.1 nCPM)
- AKAP3: (group enriched, 478.6 nCPM)
- WASHC3: (group enriched, 2084.7 nCPM)
- C12orf75: (cell type enhanced, 518.5 nCPM)
- AKR1D1 (aldo-keto reductase family 1 member D1): (group enriched, 374.7 nCPM)
- ARSA: (cell type enhanced, 215.5 nCPM)
- FTCD: (cell type enhanced, 184.2 nCPM)
- DNAJB8: (cell type enriched, 6975.6 nCPM)
- FIMP1: (group enriched, 50.4 nCPM)
- FAHD2A: (cell type enhanced, 52.7 nCPM)
- REC8: (cell type enhanced, 83.6 nCPM)
- FCRL3: (cell type enhanced, 15.5 nCPM)
- COMMD3: (cell type enhanced, 67.1 nCPM)
- MISFA (mitochondrial sheath formation associated): (cell type enriched, 24676.5 nCPM)
- PHF7: (cell type enhanced, 12449.3 nCPM)
- TMEM191B: (group enriched, 171.0 nCPM)
- ALKAL2: (cell type enhanced, 100.3 nCPM)
- LARP1B: (cell type enhanced, 744.6 nCPM)
- DENND6B: (cell type enhanced, 129.3 nCPM)
- TEKTIP1: (group enriched, 537.7 nCPM)
- KNCN: (group enriched, 53.9 nCPM)
- MICOS13: (cell type enriched, 6711.2 nCPM)
- LRP11: (cell type enhanced, 68.6 nCPM)
- TAPT1: (cell type enhanced, 299.4 nCPM)
- HIGD2B: (group enriched, 12.5 nCPM)
- RPL32 (ribosomal protein L32): (cell type enhanced, 11651.3 nCPM)
- PAIP2: (cell type enriched, 4607.7 nCPM)
- PAOX: (group enriched, 3.9 nCPM)
- C17orf100: (cell type enhanced, 23.9 nCPM)
- MSANTD1: (cell type enhanced, 46.2 nCPM)
- STRIP1: (cell type enhanced, 83.1 nCPM)
- TMEM275: (group enriched, 174.8 nCPM)
- METTL26: (cell type enhanced, 776.9 nCPM)
- UBE2NL: (group enriched, 3.1 nCPM)
- C7orf33: (cell type enhanced, 9.0 nCPM)
- C1orf94: (group enriched, 44.6 nCPM)
- CENPS: (cell type enhanced, 24.6 nCPM)
- FBXW10: (cell type enhanced, 19.8 nCPM)
- TRBV7-1: (group enriched, 6.8 nCPM)
- NPIPB15: (group enriched, 328.5 nCPM)
- RAB32: (cell type enhanced, 241.8 nCPM)
- KIF2C: (cell type enriched, 3084.5 nCPM)
- CIST1: (cell type enhanced, 34.4 nCPM)
- ZNF479: (group enriched, 35.1 nCPM)
- GPN1: (cell type enhanced, 114.3 nCPM)
- OR10J1: (group enriched, 81.0 nCPM)
- C2orf72: (cell type enhanced, 66.8 nCPM)
- MATCAP1: (cell type enhanced, 361.0 nCPM)
- GCNT7 (glucosaminyl (N-acetyl) transferase family member 7): (cell type enhanced, 25.2 nCPM)
- PSMD6: (cell type enhanced, 1259.5 nCPM)
- CMTM2: (cell type enhanced, 3910.0 nCPM)
- SKOR2: (cell type enhanced, 2.2 nCPM)
- CRYBB2: (cell type enhanced, 12.9 nCPM)
- DCST1: (group enriched, 28.6 nCPM)
- RSPH10B: (cell type enriched, 236.3 nCPM)
- LRRC20: (cell type enhanced, 91.0 nCPM)
- ELMO3: (cell type enhanced, 67.1 nCPM)
- DPY19L2: (cell type enhanced, 174.3 nCPM)
- ASIC3: (cell type enriched, 111.1 nCPM)
- MAPRE3: (cell type enhanced, 402.0 nCPM)
- ENSG00000285953: (cell type enhanced, 22.6 nCPM)
- GARIN5B (golgi associated RAB2 interactor family member 5B): (group enriched, 16.2 nCPM)
- SMPD1: (cell type enhanced, 365.5 nCPM)
- ZNF475: (group enriched, 326.1 nCPM)
- MARCHF10: (cell type enhanced, 1992.4 nCPM)
- CIMIP2C: (cell type enhanced, 610.5 nCPM)
- NDUFB9: (cell type enhanced, 1280.7 nCPM)
- LRRC56 (leucine rich repeat containing 56): (cell type enhanced, 111.7 nCPM)
- BLOC1S6: (cell type enhanced, 33.7 nCPM)
- VPS26B: (cell type enhanced, 109.6 nCPM)
- GET3: (cell type enhanced, 293.0 nCPM)
- TRMT5: (cell type enhanced, 57.5 nCPM)
- HEATR9: (group enriched, 4.6 nCPM)
- ANGEL1: (cell type enhanced, 130.7 nCPM)
- EVX1: (group enriched, 109.8 nCPM)
- SPMIP4: (group enriched, 1448.0 nCPM)
- NEDD1: (cell type enhanced, 131.4 nCPM)
- ZWINT (ZW10 interacting kinetochore protein): (cell type enhanced, 301.0 nCPM)
- CYLC2: (cell type enhanced, 3728.0 nCPM)
- ADGRD1: (cell type enhanced, 125.3 nCPM)
- TEAD2: (cell type enhanced, 38.2 nCPM)
- NOL6: (cell type enhanced, 30.1 nCPM)
- POLRMT: (cell type enhanced, 131.1 nCPM)
- GGA1: (cell type enhanced, 304.6 nCPM)
- OXSM: (group enriched, 147.9 nCPM)
- OMA1: (cell type enhanced, 13.7 nCPM)
- ATAD1 (ATPase family AAA domain containing 1): (group enriched, 2786.1 nCPM)
- CHRNE: (cell type enhanced, 301.1 nCPM)
- FCGR1A: (cell type enhanced, 88.1 nCPM)
- ADCK2: (cell type enhanced, 16.0 nCPM)
- IGSF23: (cell type enhanced, 23.1 nCPM)
- THPO: (cell type enhanced, 8.5 nCPM)
- MRM3: (cell type enhanced, 47.6 nCPM)
- SCN4B (sodium voltage-gated channel beta subunit 4): (cell type enhanced, 14.0 nCPM)
- C10orf88: (cell type enhanced, 51.8 nCPM)
- PCDHA12: (cell type enhanced, 1.6 nCPM)
- PODXL2: (cell type enhanced, 267.3 nCPM)
- GORASP1: (cell type enhanced, 96.1 nCPM)
- EIF4E: (cell type enhanced, 320.9 nCPM)
- CCDC167: (cell type enhanced, 463.2 nCPM)
- MAPK11: (cell type enhanced, 18.2 nCPM)
- C10orf62: (cell type enriched, 292.2 nCPM)
- CANX: (cell type enriched, 1223.4 nCPM)
- LINC02203: (group enriched, 8.8 nCPM)
- SNUPN (snurportin 1): (cell type enhanced, 43.2 nCPM)
- METTL6: (cell type enhanced, 160.1 nCPM)
- CCDC124: (cell type enhanced, 181.5 nCPM)
- MEX3B: (group enriched, 304.0 nCPM)
- UBE2U: (group enriched, 445.5 nCPM)
- OTUB2: (group enriched, 1712.1 nCPM)
- STX1B: (cell type enhanced, 23.9 nCPM)
- SLC24A5: (cell type enhanced, 66.4 nCPM)
- HSPA12B (heat shock protein family A (Hsp70) member 12B): (cell type enhanced, 31.5 nCPM)
- STK11: (cell type enhanced, 621.6 nCPM)
- FRMPD2: (cell type enhanced, 86.8 nCPM)
- WDR45B: (cell type enhanced, 710.5 nCPM)
- ZNF578 (zinc finger protein 578): (cell type enhanced, 61.1 nCPM)
- MED7 (mediator complex subunit 7): (cell type enhanced, 30.5 nCPM)
- AKAP4: (cell type enriched, 4306.9 nCPM)
- C6orf163: (group enriched, 15.3 nCPM)
- C7orf78: (cell type enhanced, 250.1 nCPM)
- EPHA10: (cell type enhanced, 327.3 nCPM)
- POFUT2: (cell type enhanced, 77.2 nCPM)
- ALG3: (cell type enhanced, 374.2 nCPM)
- ATP7B: (cell type enhanced, 140.7 nCPM)
- TTLL6: (cell type enriched, 325.4 nCPM)
- IDH3G (isocitrate dehydrogenase (NAD(+)) 3 non-catalytic subunit gamma): (cell type enhanced, 443.8 nCPM)
- ZNF706: (cell type enhanced, 1689.0 nCPM)
- ARMH1: (cell type enhanced, 90.6 nCPM)
- ASIC2: (cell type enhanced, 192.3 nCPM)
- DXO: (group enriched, 342.8 nCPM)
- TSSK1B: (group enriched, 9.6 nCPM)
- HCRTR1: (cell type enhanced, 8.6 nCPM)
- ZIC4: (cell type enhanced, 19.2 nCPM)
- PLAGL2: (cell type enriched, 265.2 nCPM)
- YOD1: (cell type enhanced, 170.9 nCPM)
- BPI: (group enriched, 293.8 nCPM)
- ZFPL1: (cell type enhanced, 81.3 nCPM)
- BZW1: (cell type enriched, 2864.6 nCPM)
- HAS3: (cell type enhanced, 35.9 nCPM)
- IZUMO1: (group enriched, 146.5 nCPM)
- BCL2L14: (cell type enhanced, 275.6 nCPM)
- DNAAF3: (cell type enhanced, 10.6 nCPM)
- NOS3: (group enriched, 47.7 nCPM)
- DCST2: (cell type enhanced, 41.8 nCPM)
- NFKBIB: (group enriched, 1279.4 nCPM)
- GYG1: (cell type enhanced, 617.9 nCPM)
- ZMAT4: (cell type enhanced, 88.1 nCPM)
- IGLV11-55: (cell type enriched, 7.4 nCPM)
- CPNE6: (cell type enhanced, 26.3 nCPM)
- H2AC4: (cell type enhanced, 5.8 nCPM)
- TDRKH: (cell type enhanced, 112.3 nCPM)
- IFI27L1: (cell type enhanced, 176.0 nCPM)
- SLC25A1: (cell type enhanced, 183.5 nCPM)
- OR14L1 (olfactory receptor family 14 subfamily L member 1): (cell type enhanced, 3.1 nCPM)
- RBM18: (cell type enhanced, 107.4 nCPM)
- EIF2B4: (cell type enhanced, 419.7 nCPM)
- MAFG: (cell type enhanced, 162.7 nCPM)
- RETREG2: (cell type enhanced, 305.7 nCPM)
- PHF20: (cell type enhanced, 1081.5 nCPM)
- NEK11: (cell type enhanced, 307.0 nCPM)
- IFTAP: (cell type enhanced, 242.6 nCPM)
- VRK3: (cell type enriched, 2917.2 nCPM)
- CCDC169: (group enriched, 2736.9 nCPM)
- HROB: (cell type enhanced, 14.5 nCPM)
- PNPLA5: (cell type enhanced, 1.9 nCPM)
- PAQR3: (cell type enhanced, 231.4 nCPM)
- UBXN11: (cell type enhanced, 542.7 nCPM)
- NEUROG2: (cell type enhanced, 1.6 nCPM)
- ROPN1L: (group enriched, 4288.1 nCPM)
- GLT6D1: (cell type enhanced, 15.2 nCPM)
- GPR108: (cell type enhanced, 102.3 nCPM)
- OXCT2: (cell type enhanced, 2.0 nCPM)
- GTF3C6: (cell type enhanced, 369.9 nCPM)
- KCTD17: (cell type enhanced, 36.9 nCPM)
- MIEF1: (group enriched, 624.9 nCPM)
- NPIPB9 (nuclear pore complex interacting protein family member B9): (cell type enhanced, 1.5 nCPM)
- GK2: (group enriched, 205.8 nCPM)
- LSM4: (cell type enhanced, 1064.5 nCPM)
- SPATA31F3: (group enriched, 634.6 nCPM)
- SHE: (cell type enhanced, 34.9 nCPM)
- PEG3: (cell type enhanced, 5.0 nCPM)
- RBM44: (cell type enhanced, 25.2 nCPM)
- OBP2B: (cell type enhanced, 1.8 nCPM)
- H1-7 (H1.7 linker histone): (group enriched, 7369.4 nCPM)
- TEKT2: (cell type enhanced, 457.6 nCPM)
- BEND7: (cell type enhanced, 512.3 nCPM)
- LIAT1: (cell type enriched, 310.8 nCPM)
- SPATA2: (cell type enhanced, 94.7 nCPM)
- CIB3: (cell type enriched, 15.4 nCPM)
- UBA5 (ubiquitin like modifier activating enzyme 5): (cell type enhanced, 735.4 nCPM)
- LBH: (cell type enhanced, 252.4 nCPM)
- SLC29A3: (cell type enhanced, 34.5 nCPM)
- TMEM205: (cell type enhanced, 459.2 nCPM)
- METAP1: (cell type enriched, 3047.5 nCPM)
- TTLL9: (cell type enhanced, 146.6 nCPM)
- ADRM1: (cell type enriched, 2560.3 nCPM)
- GTSF1L (gametocyte specific factor 1 like): (group enriched, 5894.4 nCPM)
- FAM135B: (cell type enhanced, 210.7 nCPM)
- IQCF1: (group enriched, 4488.3 nCPM)
- PGK2: (cell type enriched, 4751.8 nCPM)
- GRK4: (cell type enhanced, 753.9 nCPM)
- EEF1AKMT4: (cell type enhanced, 4.5 nCPM)
- ZBTB37: (cell type enhanced, 90.7 nCPM)
- AIM2: (cell type enhanced, 63.3 nCPM)
- UCP3: (group enriched, 20.2 nCPM)
- ST13: (cell type enhanced, 1444.5 nCPM)
- INMT (indolethylamine N-methyltransferase): (cell type enhanced, 4.1 nCPM)
- DYRK1B: (cell type enhanced, 13.8 nCPM)
- CLCN1: (group enriched, 203.0 nCPM)
- RIBC1: (cell type enhanced, 993.9 nCPM)
- CHMP1A: (cell type enhanced, 208.0 nCPM)
- ISCU: (cell type enhanced, 1565.2 nCPM)
- LKAAEAR1: (group enriched, 890.3 nCPM)
- BPIFA3: (cell type enriched, 5535.9 nCPM)
- TP53I3: (cell type enhanced, 296.3 nCPM)
- CEP295NL: (group enriched, 3.4 nCPM)
- SPZ1: (group enriched, 1348.4 nCPM)
- NRXN2: (cell type enhanced, 80.8 nCPM)
- CRYGD: (cell type enhanced, 2.0 nCPM)
- ATRIP: (cell type enhanced, 53.9 nCPM)
- TENT5C: (cell type enhanced, 2755.6 nCPM)
- PITRM1: (cell type enhanced, 131.1 nCPM)
- CDK5R1: (cell type enhanced, 26.2 nCPM)
- TRIM42 (tripartite motif containing 42): (group enriched, 211.4 nCPM)
- GHITM: (cell type enhanced, 3986.8 nCPM)
- TCP11: (cell type enriched, 11780.0 nCPM)
- COL9A3: (cell type enriched, 683.9 nCPM)
- CCDC91: (cell type enriched, 14270.4 nCPM)
- JMJD8: (cell type enhanced, 87.2 nCPM)
- ACTL10: (cell type enhanced, 855.5 nCPM)
- MAD1L1: (cell type enhanced, 133.8 nCPM)
- DAZL: (cell type enhanced, 56.6 nCPM)
- SAXO2: (cell type enhanced, 258.9 nCPM)
- TMDD1: (cell type enhanced, 13.4 nCPM)
- GARIN1A: (cell type enriched, 1098.4 nCPM)
- PHKG2: (cell type enriched, 2899.7 nCPM)
- TMPRSS7: (cell type enhanced, 5.8 nCPM)
- PIAS4: (cell type enhanced, 409.2 nCPM)
- ZNF263: (cell type enhanced, 44.3 nCPM)
- SF3A2: (cell type enhanced, 155.4 nCPM)
- POLR3C: (group enriched, 831.7 nCPM)
- PDXDC1: (cell type enhanced, 360.6 nCPM)
- TDRD15: (cell type enhanced, 22.7 nCPM)
- NSUN7: (cell type enhanced, 163.6 nCPM)
- ZSCAN1: (cell type enhanced, 74.0 nCPM)
- HMMR: (cell type enhanced, 96.8 nCPM)
- OR1F1: (group enriched, 56.7 nCPM)
- CDC34: (cell type enhanced, 384.6 nCPM)
- RUMY2: (cell type enhanced, 30.9 nCPM)
- VSTM4: (cell type enhanced, 203.8 nCPM)
- DRAXIN: (cell type enhanced, 3.1 nCPM)
- CCDC28B: (cell type enhanced, 55.3 nCPM)
- RTKN2: (cell type enhanced, 136.1 nCPM)
- RNF44 (ring finger protein 44): (cell type enriched, 764.7 nCPM)
- FBXL13 (F-box and leucine rich repeat protein 13): (cell type enhanced, 747.8 nCPM)
- UBR7: (group enriched, 477.5 nCPM)
- ADAM11: (cell type enhanced, 11.8 nCPM)
- RAB5C: (cell type enhanced, 67.1 nCPM)
- KIF17: (cell type enhanced, 164.0 nCPM)
- LPIN1: (group enriched, 3297.6 nCPM)
- PLA2G2C: (cell type enhanced, 43.1 nCPM)
- FGD3: (cell type enhanced, 227.5 nCPM)
- THAP2 (THAP domain containing 2): (cell type enhanced, 83.5 nCPM)
- PRKCD: (cell type enhanced, 140.1 nCPM)
- KATNA1: (cell type enhanced, 278.4 nCPM)
- ADGRB2 (adhesion G protein-coupled receptor B2): (cell type enhanced, 24.8 nCPM)
- GSPT2: (cell type enhanced, 328.7 nCPM)
- FAM47C: (group enriched, 3.4 nCPM)
- TP73: (cell type enhanced, 35.9 nCPM)
- IL11RA: (cell type enhanced, 7.9 nCPM)
- SKIDA1: (cell type enhanced, 26.2 nCPM)
- FAM81B: (cell type enhanced, 2644.1 nCPM)
- RFX8: (cell type enhanced, 23.7 nCPM)
- NDUFAF7 (NADH:ubiquinone oxidoreductase complex assembly factor 7): (cell type enhanced, 142.9 nCPM)
- THBS3: (cell type enriched, 1592.2 nCPM)
- DENND2D: (cell type enhanced, 88.7 nCPM)
- OLFM2: (cell type enhanced, 95.1 nCPM)
- BOLL: (group enriched, 184.6 nCPM)
- CALHM3: (group enriched, 5.3 nCPM)
- VPS53: (cell type enhanced, 246.7 nCPM)
- ERLN: (group enriched, 1695.6 nCPM)
- MARCHF8: (cell type enhanced, 165.1 nCPM)
- CCT8L2: (group enriched, 105.7 nCPM)
- FBXL14: (cell type enhanced, 129.9 nCPM)
- FGF4: (cell type enhanced, 1.5 nCPM)
- PYCR1: (cell type enhanced, 54.7 nCPM)
- LURAP1: (cell type enhanced, 509.9 nCPM)
- SPAG4 (sperm associated antigen 4): (cell type enhanced, 189.5 nCPM)
- DRC7: (group enriched, 206.8 nCPM)
- UBE2W: (cell type enhanced, 49.2 nCPM)
- POU2AF3: (cell type enhanced, 94.9 nCPM)
- CCDC74A: (cell type enhanced, 413.8 nCPM)
- KCNA2: (cell type enhanced, 19.7 nCPM)
- RUNX2: (cell type enhanced, 390.5 nCPM)
- PEF1: (cell type enhanced, 139.9 nCPM)
- PDXK: (cell type enhanced, 6953.5 nCPM)
- CLEC3B: (cell type enhanced, 29.1 nCPM)
- ESPN: (cell type enhanced, 849.6 nCPM)
- RPL37A: (cell type enhanced, 10328.7 nCPM)
- SLC2A11: (cell type enhanced, 14.2 nCPM)
- STK11IP: (cell type enhanced, 38.8 nCPM)
- FAM227A: (cell type enhanced, 88.1 nCPM)
- STK32C: (cell type enhanced, 88.1 nCPM)
- THAP9: (cell type enhanced, 81.2 nCPM)
- MAPT: (group enriched, 124.4 nCPM)
- ENSG00000267952: (cell type enhanced, 7.4 nCPM)
- HES2: (cell type enhanced, 87.8 nCPM)
- TSFM (Ts translation elongation factor, mitochondrial): (cell type enhanced, 39.1 nCPM)
- FDFT1: (cell type enhanced, 165.2 nCPM)
- ATXN3L: (cell type enriched, 363.5 nCPM)
- TBC1D20: (cell type enhanced, 227.7 nCPM)
- PIP4K2C: (cell type enhanced, 72.4 nCPM)
- SPACA3: (group enriched, 1392.8 nCPM)
- SMKR1: (cell type enriched, 10428.6 nCPM)
- LGSN: (cell type enhanced, 6.2 nCPM)
- SNX16: (cell type enhanced, 219.9 nCPM)
- SLC66A2: (cell type enhanced, 302.9 nCPM)
- CEP170 (centrosomal protein 170): (cell type enhanced, 1375.9 nCPM)
- MRAS (muscle RAS oncogene homolog): (cell type enhanced, 103.3 nCPM)
- CDKL3 (cyclin dependent kinase like 3): (cell type enhanced, 170.0 nCPM)
- PPP1R7: (cell type enhanced, 2387.0 nCPM)
- SNRPD2: (cell type enhanced, 1768.5 nCPM)
- TGIF2LY: (group enriched, 20.9 nCPM)
- SPTBN2: (cell type enhanced, 136.4 nCPM)
- IGFL2: (cell type enhanced, 6.8 nCPM)
- TYSND1: (group enriched, 304.9 nCPM)
- PLCZ1: (group enriched, 454.7 nCPM)
- FOXB1: (cell type enhanced, 6.8 nCPM)
- ZNF729: (cell type enhanced, 1.7 nCPM)
- STK35: (cell type enhanced, 1510.5 nCPM)
- GUCA1ANB-GUCA1A: (group enriched, 164.5 nCPM)
- ACD: (cell type enhanced, 89.9 nCPM)
- CIMIP4: (group enriched, 293.6 nCPM)
- ZNF728: (cell type enhanced, 11.7 nCPM)
- ZNF662: (cell type enhanced, 5.3 nCPM)
- USPL1: (cell type enhanced, 577.8 nCPM)
- CFAP77: (cell type enhanced, 94.6 nCPM)
- TP53TG5: (cell type enhanced, 326.1 nCPM)
- TEX47: (group enriched, 106.2 nCPM)
- C20orf173: (group enriched, 148.5 nCPM)
- C1QTNF9 (C1q and TNF related 9): (cell type enhanced, 1.3 nCPM)
- BOD1 (biorientation of chromosomes in cell division 1): (cell type enhanced, 212.2 nCPM)
- AP2M1: (cell type enhanced, 539.6 nCPM)
- FAM234A: (cell type enhanced, 154.4 nCPM)
- GK3 (glycerol kinase 3): (group enriched, 34.9 nCPM)
- NOSIP: (cell type enhanced, 1225.5 nCPM)
- C16orf46: (cell type enhanced, 14.5 nCPM)
- TSACC: (cell type enhanced, 29125.0 nCPM)
- RPL13: (cell type enhanced, 18274.6 nCPM)
- ATP1B3: (cell type enhanced, 1625.2 nCPM)
- APOBEC4: (cell type enhanced, 116.2 nCPM)
- CCDC188: (group enriched, 1494.0 nCPM)
- PGBD4: (cell type enhanced, 14.6 nCPM)
- PHYHIPL: (cell type enhanced, 420.6 nCPM)
- DEPDC4: (cell type enhanced, 31.1 nCPM)
- CEMP1: (cell type enhanced, 13.9 nCPM)
- PICK1: (cell type enhanced, 125.9 nCPM)
- RBMXL2: (group enriched, 247.2 nCPM)
- CDKN3 (cyclin dependent kinase inhibitor 3): (group enriched, 791.9 nCPM)
- TMEM38B (transmembrane protein 38B): (cell type enhanced, 834.8 nCPM)
- SPATS1: (group enriched, 25.5 nCPM)
- KIAA0586 (KIAA0586): (cell type enhanced, 190.6 nCPM)
- RETREG1: (cell type enhanced, 1220.6 nCPM)
- GEMIN6: (cell type enhanced, 60.7 nCPM)
- VGLL3: (cell type enhanced, 153.5 nCPM)
- NOL4L: (cell type enhanced, 203.3 nCPM)
- TSSC4: (cell type enhanced, 294.5 nCPM)
- GMNC: (cell type enhanced, 63.9 nCPM)
- ATXN7L3: (cell type enhanced, 58.5 nCPM)
- BRAP: (cell type enhanced, 600.3 nCPM)
- RFTN2: (cell type enhanced, 550.4 nCPM)
- IQGAP3: (cell type enhanced, 40.3 nCPM)
- C12orf60: (cell type enhanced, 104.8 nCPM)
- SYT5 (synaptotagmin 5): (cell type enhanced, 76.9 nCPM)
- NACC2: (cell type enhanced, 456.1 nCPM)
- DAW1 (dynein assembly factor with WD repeats 1): (group enriched, 331.7 nCPM)
- C17orf107 (chromosome 17 open reading frame 107): (cell type enriched, 447.6 nCPM)
- ENSG00000258674: (group enriched, 13.7 nCPM)
- PMS1: (cell type enhanced, 992.8 nCPM)
- FAAP24: (cell type enhanced, 17.6 nCPM)
- PMIS2: (group enriched, 34.4 nCPM)
- SUFU: (cell type enhanced, 178.8 nCPM)
- BBLN: (cell type enhanced, 1588.9 nCPM)
- MOSPD3: (cell type enriched, 2548.1 nCPM)
- ABHD1 (abhydrolase domain containing 1): (cell type enriched, 1933.0 nCPM)
